CSNK1A1
Homo sapiens, Harmonizome dataset Pathway Commons Protein-Protein Interactions

casein kinase 1, alpha 1.  (NCBI Entrez Gene Database, 1452)

Link: http://www.ncbi.nlm.nih.gov/gene/1452
Set type: interacting protein
Association: protein-protein associations from low-throughput or high-throughput protein-protein interaction data
Measurement: association by data aggregation

Genes (1579):
CHMP1A, ATP6V1C1, ATF2, GSK3B, PAK4, TLN2, PPID, DECR1, GRB2, PAFAH1B3, BAG2, RAB10, DDR1, AP2B1, ESYT1, EXOC4, VARS1, STON2, CREM, PIP4K2C, NUDC, KIF1C, UNC45A, AZI2, RIF1,
RTRAF, MDH2, EIF3B, ASF1B, CHRM3, PPIA, NOL8, HSPA1B, SACK1G, EIF3C, RAB5A, MSN, TSC1, RNMT, CTSH, LDHB, NCK2, KPNB1, SLC30A9, PARD3, RAB17, GFPT1, KRT8, SSBP1, DST,
CPSF6, CPNE1, USP19, PABPN1, HNRNPA1, TRMT61A, HMGB2, RPL37, LDHA, AHRR, NSMCE3, TXLNA, DDX18, GOSR1, ACTN4, TAF15, LARS1, PSME4, STUB1, ATP6V1C2, HLA-DRA, RAB21, TFIP11, RAB13, HBE1,
LRPPRC, TSLIG3B, PSMD6, ZNF618, SCAMP2, RPL26L1, HIRA, TUBB4B, SCAP, SRSF6, EIF2D, CASK, TJP2, VPS33B, RPL18A, LAGE3, AP1G1, AGK, RBMS1, ULK3, RPL4, RPA2, AXIN1, GSTK1, PSMB2,
IFNAR1, MAP2K3, MAP3K2, KARS1, PRKCG, ZFYVE1, ERF, HDAC4, NOP16, RPL11, CLK1, VPS33A, NSF, ATP5F1A, SHC1, GEMIN5, FASN, ERLIN2, BLVRB, EIF2S3, CROCC, VAMP8, RPL28, PCMTD2, RAB7A,
STEAP3, ANP32B, PSEN1, PKN2, SNX13, FES, FYTTD1, HLTF, DBN1, NRAS, CCDC77, ATG7, RCC2, PNO1, CAPRIN1, FGFR1, PKM, RIMS1, SEC61A1, PRKCB, SCAMP3, CCL11, DDX42, CXCR3, IQGAP3,
ERGIC1, PUF60, SLC2A1, DLG1, TMEM33, SNX24, STX16, MAPKAPK3, TAOK1, URGCP, KRT9, SRSF5, NRF1, EEF1B2, CRTC1, ADRM1, TTC9C, RACK1, NTPCR, STX17, ASPSCR1, LYPLA2, RPS6KA6, EPS8L2, PF4,
AP1M2, DDX6, MZT2B, PDPK1, STX4, ACOT11, NUCLEOLIN, CNGB3, SRGAP2, VHL, ASCC3, PDE4A, PRAF2, TNIK, AGFG1, H3-4, PRKCA, DDX1, BTK, HBZ, BRD3, NCAPG, DOK2, ADAP1, CAPN1,
EPS8, MCM2, SMAD2, CD3D, CAMK2D, CCDC50, SNX22, ITSN2, CCT6A, NSUN2, HERC1, SCAMP1, CADPS2, ADAMTSL4, KIF4A, DCAF7, COG3, GLI3, H4C6, NUP93, VAV2, PRMT5, MAP3K4, RPS6KA2, MCM4,
PTPN1, H1-4, CNOT1, GRIPAP1, MAPRE1, SEL1L, EPS15L1, EFTUD2, NDUFS3, PSMF1, RASL11A, RPL24, MAP2K4, PHB1, RPS3A, CDK7, DYNLL2, MYO7B, SART3, KRT16, LAMP1, PPIH, MOSPD2, SACK1D, SUPT16H,
RAB5C, TPR, ATXN2L, RPS17, FGD4, ABR, BLOC1S6, ABLIM1, CXCL11, CCT4, NTRK1, RPL8, PPP2R5A, AMER1, TP53BP2, NFKBIA, CSNK1D, ACO2, C2CD5, AKT1S1, CIRBP, DUSP3, EIF3L, GAK, CHMP2A,
MRTO4, PDE4D, HNRNPL, GNAO1, HSPE1, CHMP5, COPE, IGF2R, TRIP11, BCCIP, RPL10A, FRAT2, RBM4, COQ8A, CDK1, CNOT6, CPNE3, PCM1, SEPTIN10, PSMD4, CDC5L, SEC31A, TIAM1, SEC23B, UBAP2L,
PSMB8, MCM7, CALM1, RAB1A, OGT, UBL5, DNM2, PRKAR2A, VPS36, RAB35, RPL18, TMOD3, LMNB1, SPTBN1, BACE1, TMTC2, CDC42EP1, RPS29, EIF3E, TNK2, TFRC, ARRB2, RPL36, EXOC3, SNRPB2,
SACK1A, DACT1, PLEC, SEC16A, TESK2, PTPN14, MVP, AKR7A2, NRG1, ANXA11, SNRPA1, EIF2B4, TEX15, MBNL1, RPL36A, ATM, ECSIT, FAM110B, PRMT1, RAP2B, NUDT21, VDAC1, TAB2, HNRNPD, BCAP29,
RFC4, MDM4, MAPK6, PDCD10, RPS20, SLC25A5, LYPLA1, ORAI1, MAPK14, GNAI3, WASL, SYNCRIP, SHB, HSPA4, TTC4, RTCA, PSMD5, RHOA, MRPL19, PSMA8, EPHA2, RPS7, EGFR, MRPL43, RABAC1,
YWHAG, SMC1A, SFN, SIGMAR1, FGR, SRM, SYK, FZD2, RPS18, LSM14A, NADK, PLEKHA7, GNB1L, COMMD3, NUP214, DOCK1, LIMK2, HCFC1, PSME1, NEK9, NAA38, IPCEF1, ERI2, CHMP4B, KLC2,
ARAP1, MAGOH, CPSF7, FOXO1, VASP, VPS4B, DCTN2, HDAC7, HNRNPU, HMMR, ACTC1, ARF4, EIF3I, CTNNA1, ZW10, CXCL13, TRIM28, YTHDF2, CACYBP, RHOT1, HMGA1, ATP6V1D, GLI1, ANXA1, ATP6V1H,
DHX15, RAP1GDS1, ARL1, SRSF2, RPS6, PPP1CC, MAPK8, SSB, HP1BP3, UNC93B1, USP10, PLEKHG3, SF3B3, ACP1, XPO5, HOOK1, RPS16, YTHDC2, NEK11, NUP50, SRP9, ATP6V0D1, ZFP36L2, GRIA4, TBC1D15,
FERMT3, TRPC6, UBE2M, EXOC8, HMGB1, SNX3, FIP1L1, ANXA2, CAPZB, TSC2, PLS1, SETX, EPS15, ENO1, RCC1, CAPZA1, CSNK2B, H1-5, FLNC, CDK9, KLC1, NAPG, ABL2, LIMA1, RANBP1,
CDK13, HNRNPA3, MARK3, CHORDC1, SEC23A, COG4, CDK5, CHCHD3, PTBP2, FMR1, PSMD1, EIF4G1, WDR36, CCT3, SREK1, SDCBP, IGF2BP3, ARF1, DARS1, GNB2, KPNA1, SLC25A33, MACROH2A1, VIPAS39, ATAD3B,
CD4, GPRC5A, EIF4E2, POLR2E, ALPK3, RB1CC1, TUBB6, AIDA, LGALS1, PLA2G4B, DHCR24, RPL13, NUP205, IPO7, TBC1D4, MARK2, ATF1, ACTR3, PPP4R3A, PSMB4, PRKAA1, MAPK9, COPB1, PI4KA, RPS11,
PRDX1, DDX39B, EIF2B5, ARHGEF2, BET1, TUBA1B, UBA52, ACAP2, KCNIP3, TRMT112, PDS5A, SNX14, SYNJ2BP, ATP5ME, RANGAP1, LIMK1, TLN1, CDK4, LARP4B, SGK3, YWHAE, RAB19, CNN2, HNRNPUL1, SNF8,
OSBPL3, IQGAP1, CENPV, RPL31, FRMPD3, PSMB9, ZWINT, RHOT2, SCFD1, COPG1, PLK1, TTN, U2AF2, LGMN, AFF4, EXOC5, EXOC1, FKBP5, GART, GNAZ, SNRNP200, HNRNPM, MPO, BAZ1A, EXOC7,
CHD3, ZAP70, BAIAP2, TCF20, ARRB1, UTP18, MYH10, ANP32A, TYK2, RPS27, PPA1, EIF2AK1, DDX17, ILF3, RPL22, BIN1, STXBP3, NIBAN2, ANKHD1, RPL17, XPO4, ARL8A, SRRM2, C1QBP, PMVK,
SIK3, ITGA5, SUFU, RHEB, RPS24, SH3BP2, GNAI2, CCT8, IQGAP2, STAM, RASSF8, LRP6, STAT5B, LARP1, AXIN2, PYCR1, BCAR1, MALT1, SRP14, MAST2, SF3B2, SFPQ, TNPO1, VPS18, GMPS,
RPS10, IRS2, NQO2, PRKAB1, ITGA4, SMC4, MAP4, HNRNPA1L2, RPL21, RPL23A, ATR, ATP5F1C, RAN, CNGA3, CLASP1, RBM3, TNFRSF14, SYT11, CCT7, PIN1, XRCC5, TEC, AP3B2, PARP1, MTHFD1,
GTF2I, PAICS, CAPNS1, PSMB7, MAD2L1, PSMC5, IPO5, ARF5, FLNB, IQCB1, EIF6, HSP90AA1, S100A7, PABPC4, MACF1, SF1, STX3, PFKL, DNMBP, ACSM3, ADK, KRT1, PUS1, SCP2, PIP5K1A,
MDN1, ARHGAP35, TGFBR1, RACGAP1, RPS28, RASAL2, ARPC3, IGF2BP1, SRRM1, WDR6, CLTA, HIP1, RAVER1, DCTPP1, ENKD1, RPS8, DBR1, HSD17B10, MCM3, GNB1, TANK, FXR1, BCLAF1, KRT19, SNU13,
PRKN, BLK, DOCK6, VCL, RPS5, SNRPD1, STOM, DIAPH1, PTPN18, FUBP3, LRRFIP2, PSMB5, SEC13, RPS6KA4, SRSF11, SEPTIN9, GTF2B, GAPVD1, GOLGA7, E2F1, EPHB1, VPS29, VCP, SRSF9, TMPO,
EIF3K, RAPGEF4, GNA11, ALDH18A1, SNX5, SLIRP, RAB6A, EIF2B3, PSMD9, MCM6, RPL10, PSMD3, KIF1A, DYRK1A, VDAC2, HSPA8, WASF2, RCN1, DGKK, ATP6V1G1, HNRNPUL2, ANXA3, GALK1, ESD, USP9X,
RPL27A, RASAL3, KLHL40, PHF6, CLTC, TOMM34, COPB2, PITPNB, CAMSAP3, RAC1, DYNLL1, PPM1A, RPS6KA1, VAPB, ZYX, HADHA, ALYREF, FRYL, TYMS, THRAP3, XPC, EEF1D, AIMP2, SNX1, RAP1A,
ERBB3, VPS25, MAPK3, CCNT1, CHMP1B, CDK11A, HCK, XPO7, RBM27, RAB5B, RNPC3, KPNA2, PKMYT1, STARD5, STAT3, NDUFA2, PLEKHA5, NLK, RPS14, PDHA1, PRKDC, CDC14A, LGALS3, RTN3, URI1,
NONO, YWHAH, XPOT, DCTN3, ETF1, GANAB, SEPTIN2, MAP4K2, CNGB1, RPA3, PLEKHA2, SEPTIN8, INSR, AP3B1, PDCD6, PLCE1, ARCN1, SNPH, COPZ1, CGN, SCRIB, ALPP, ERBB2, RPL13A, TRAPPC3,
RSL1D1, USP39, MAPK15, EDC4, CHD4, EEF2, EPHB3, PTBP1, ACTB, PICALM, RPS13, EPHA5, ATP6V1A, CXCL10, RPS21, RRAS2, KIF2A, IMMT, PTK2, PSMA1, EBNA1BP2, RAB9A, SYNE2, HIP1R, KSR1,
ATP6V1E1, VAMP3, ASAH1, IGF2BP2, SDHA, MAP4K5, VPS26A, PSMD10, PFN1, PSMA4, ACACA, CTNNB1, SDF4, APRT, PSME2, RFC1, TMEM94, SF3A1, FOXG1, PCBP1, LSM6, BCAP31, UHRF1, MARK1, MYOF,
PTPN23, CD3E, CSNK1A1L, APC, HDLBP, DDX55, HTT, ARHGEF17, PPP2CA, SAG, SLC25A6, EIF4E, TJP1, PRRC2C, PRKCI, CDC42BPB, AP2M1, RANBP2, PABPC1, PKN3, TAP1, MATR3, NRBP1, CAMK2B, PSMB10,
CELF1, FER, MAP3K3, RCN2, EPHB4, SGK1, FARSB, ARR3, BID, HSD17B4, FOLR1, RABEP1, SUGT1, PITPNA, PRPF31, PLA2G4A, HSP90AB1, MAP3K11, SCARB2, ANXA7, QKI, YES1, RSU1, CCAR1, CPSF1,
NOB1, ZRANB2, MAST3, H2BC13, PSMD12, RPLP2, DYNC1LI2, HGS, SACM1L, CBX1, CSNK1G1, SEC61B, RRP36, LYN, RARS1, TCP1, LRP10, AHNAK, FADD, TRRAP, ZFP91, LRCH4, CREB1, KIFC1, KRT10,
ZC3H4, HNRNPH1, DDX5, TNK1, BMP2K, ARL2, PPP1R9B, GSTP1, DIDO1, NAT10, KLC3, CARD11, RAB11FIP1, SACS, BCL10, IGF1R, ANXA9, NARF, FLOT2, TBKBP1, EPRS1, DDX3X, TRMT2A, U2AF1, MOGS,
LSR, SERBP1, DCK, CTNND1, XPO1, CNBP, UCHL3, PSME3, HEATR1, TRIM24, PSMD13, MYO18A, RPA1, CAMK2A, MACROD1, HIPK1, ILF2, FBL, COPA, RPN1, CISD2, PIMREG, PLEKHH1, RTCB, MEMO1,
WNT5A, FRG1, BANF1, ALDOA, RBM42, GBF1, MYH2, CDK3, SNRPD2, PHKG2, UCK2, JAK1, PIK3C2A, AARS1, EPHA7, PSMB1, DYNC1H1, ATP5F1B, PSMC4, BRAF, PRPF19, DSG2, TRMT6, CSE1L, ADCK1,
RPL35, TENT4A, RAB43, LGR5, RPL19, STIP1, RAP1B, DVL3, CDC42, TIA1, NUP155, MARS1, ZMAT5, APOE, KIF20B, TBK1, PKN1, MAP2K2, MAP2, ELAVL1, MIF, VPS28, PRPF8, HSPB1, CEP250,
TRIM33, SACK1B, UPF1, EIF4A1, MNAT1, KRT6A, SMC3, ATP6V1B2, VPS35, DGKQ, PGAM5, CHP1, OCLN, DHX16, SEPTIN11, MYH9, G3BP2, GOSR2, NAPA, NFATC2, SKP1, PTP4A1, VCAM1, SRC, RABL3,
EIF3J, COASY, SF3B1, ATP5PO, TAP2, PRKAB2, OSBPL10, KIF23, KIT, MDM2, MZT2A, CALR, USH1C, NAA15, UBE2NL, PSMC6, PSMD8, EPM2AIP1, ELMO3, PSPC1, GNAS, TRAP1, CYCS, PPP5C, PPP1R7,
BACH1, TAB1, MELK, SRI, PLEK2, PNP, ARL6IP1, DDX21, AP2A1, CTPS2, ADGRV1, RPS15, MCM5, SUGP2, STMN1, ZWILCH, FLII, RPL7A, RAB23, CD3G, REEP1, IFNGR1, VAC14, FLNA, ANXA4,
PPP1CB, NUP188, SART1, NFAT5, EPN1, PHLPP1, RBMX, AK2, CKAP5, CALD1, ABL1, SPECC1L, RPS15A, PIK3R2, CTSD, FYN, RALB, MYBBP1A, LRRC59, EXOC6, TARS1, HK2, RPAP3, KIF1B, YWHAB,
CCT2, SCFD2, DHX30, NFATC3, RHOB, SH3KBP1, PDCD7, STX18, DVL2, GAA, ADAM28, RTN4RL2, PES1, TXLNG, CAMKK2, GLRX3, BLOC1S5, PLK4, FKBP4, TBC1D1, SCN3A, MARK4, SPEG, EIF4A3, NUP210,
FSCN1, VPS16, EPS8L3, LMNA, HNRNPK, PSEN2, ANAPC5, RAB3GAP1, CHUK, RPS6KA5, RAB33B, ABCE1, VPS4A, RPL30, AFDN, XIRP1, CSK, YARS1, TUBB, RPL14, FNBP1L, ILKAP, NPM1, PSMD14, TPX2,
BMPR1A, RPL15, DHX9, IST1, CNGA1, ARAF, DOCK5, CBL, AHSA1, PRR14L, CBX3, SNAP23, CLIC1, EEF1E1, SNRNP70, RUVBL2, PTGES3, EIF4G2, RMND1, BAZ1B, RALA, ATG5, MYLK2, RBX1, CAD,
MYL4, FOXO3, OSBP, NXF1, DAZAP1, UBR4, VAPA, MAPT, CDK17, WEE1, EIF3F, SLC24A1, HSPD1, SMCHD1, TAGLN2, RAF1, PCBP2, MAP3K1, TXN, EHD1, CDC25A, HNRNPF, RAB14, YBX1, RBM39,
HSPA9, DIAPH3, SNRPD3, TNFRSF1A, SND1, PLEKHF2, PFKFB2, TARDBP, AP2S1, EPB41L2, PKP2, BUB3, SLC24A2, SHROOM2, FKBP8, KIF2C, ANXA5, PIK3R1, GLYR1, STAMBPL1, CCNH, YWHAZ, PSMA7, HLA-C, PTPN11,
GAPDH, SUB1, SMAD4, HACD3, SNCA, RAB11B, SYT9, PDCD6IP, SRSF1, PCMT1, DNMT1, HNRNPR, CSNK1E, DVL1, ARPC4, SFT2D3, PSMD7, PRDX2, PRKACA, DDOST, PHB2, TNFAIP8, TM9SF1, CANX, PPIL1,
TTLL12, ATP6V0C, PPP1R14A, PDCD4, PDZD11, CAMK2G, SSRP1, PSMC3, RINT1, IKBKB, TRIM21, PRKCD, PSMA2, CFL1, RANBP17, VAMP7, EIF2AK4, SMARCA5, ERLIN1, SLC4A1, TP53, PDS5B, MTOR, SNX4, TNFRSF1B,
RPL26, CDK12, HNRNPA2B1, IARS1, GDI2, NACA, SMC2, TOP1, FUBP1, STAG1, QARS, TMX1, NQO1, LSM3, SWAP70, POP1, MSH6, OTUD4, RPS12, PSMB6, LGALS3BP, NARS1, RPS2, ITGB1, SIK2,
RAB11FIP2, VPS37B, RPS26, CCND1, CSNK1G3, RBM14, STAT1, PSMD2, YWHAQ, SEC24C, HNRNPA0, ACVR1, DENND4A, RPS3, TFAM, HNRNPAB, BYSL, INPPL1, AAK1, CDH1, COPS5, RPL6, EIF2S1, TOM1, RAB8A,
RPL12, RPS6KA3, DNAJC9, TMED10, HNRNPDL, MRPS23, EIF2B2, MTREX, CDC37, PTBP3, CD2AP, GLI2, GNAI1, ACAT1, NDUFS1, RPS25, EIF4H, GIGYF2, KIF5B, ADAM10, DIMT1, SNRPF, LMO7, SARS1, MLLT1,
RPL38, PSMB3, SACK1H, PSMC2, KRT18, BBS9, SAR1B, PRKD2, PLIN3, IKBKG, FLOT1, EIF3D, RABL6, PSMC1, IFNG, EIF2S2, TRPV6, ANAPC7, RPS23, PPP2R1A, RIPK1, GOLPH3, PFDN2, RPL23, SLK,
ASF1A, CXCL9, RAB2A, ERGIC3, LIN7C, KIDINS220, AP3D1, KRT2, ANXA6, PUM1, ZNF318, RPS19, HBG2, PPT1, CAMSAP2, BOLA2, STK16, ANKRD17, STARD10, ZFPL1, MYL6, HSPA5, PHF5A, SLC18A2, HLA-DRB1,
CAB39, LCK, PSMA5, GTPBP4, USP34, RPSA, KHSRP, SNX2, GSK3A, ANKRD11, GP1BB, PRKAG1, SDHB, ACTR2, ARHGEF10L, PSMD11, DNAJC7, AURKA, CDK18, CNPY3, PRDX6, CEP97, AURKB, GNG12, ACTA1,
TAOK3, SEC22B, USP8, PFKP, RPLP0, PPP1CA, CD247, CSNK1G2, ECE1, KLC4, EIF3A, TSLIG3A, JAK2, GRAMD1A, ARHGAP8, ROCK2, RIPK2, HBG1, HRNR, EPHB2, CLASP2, FRAT1, RPL5, CSNK2A1, SEPTIN7,
ASCC2, TRAPPC4, DEPTOR, CCDC117, CELF2, DOK1, CORO1C, ACVR1B, ACVR2B, GOLIM4, FUS, PSMA6, DRG1, RSF1, RAB18, PRKCQ, RPL3, MAPK8IP3, DYNC1I2, ACOX3, LONP1, STOML2, PRDX3, PTK2B, USE1,
VPS51, STX5, UBC, VIM, VTI1A, PRPF3, ASNS, TOP2A, EIF2B1, BAD, PIK3C2B, TIAL1, WASHC2A, VTA1, RAC2, GIPC1, TCERG1, TRPC3, CDK2, EXOC2, SAR1A, MAPK7, GOPC, BRD4, MAPK1,
PSMA3, HNRNPH3, RPS4X, CCT5, XRCC6, ATAD3A, RALY, EHD4, NUDCD3, HBA2, EMD, SNX12, EWSR1, TUFM, CDIPT, STXBP2, RPS9, CSNK2A2, FAM53C, STX12, S100A8, G3BP1, SEPTIN14, RPL7, EPB41,
HNRNPC, IGHG1, SNRNP48, HADHB
